Organism: Arabidopsis thaliana
Source: AGRIS AtRegNet (part 3 of 3)

DAP-seq targets, PMID 27203113, continued:
AT5G36190, AT5G36210, AT5G36223, AT5G36270, AT5G36290, AT5G36296, AT5G36930, AT5G36937, AT5G37030, AT5G37125, AT5G37130, AT5G37140, AT5G37145, AT5G37200, AT5G37210, AT5G37230, AT5G37250, AT5G37320, AT5G37340, AT5G37380, AT5G37420, AT5G37430, AT5G37450, AT5G37460, AT5G37490,
AT5G37520, AT5G37650, AT5G37710, AT5G37790, AT5G37860, AT5G37920, AT5G37970, AT5G37980, AT5G38005, AT5G38030, AT5G38197, AT5G38240, AT5G38250, AT5G38285, AT5G38310, AT5G38314, AT5G38340, AT5G38344, AT5G38380, AT5G38383, AT5G38386, AT5G38390, AT5G38396, AT5G38400, AT5G38490,
AT5G38520, AT5G38540, AT5G38610, AT5G38680, AT5G38700, AT5G38710, AT5G38810, AT5G38820, AT5G38870, AT5G38900, AT5G38960, AT5G39010, AT5G39080, AT5G39120, AT5G39330, AT5G39365, AT5G39390, AT5G39450, AT5G39533, AT5G39540, AT5G39670, AT5G39840, AT5G39850, AT5G39861, AT5G39863,
AT5G39880, AT5G40050, AT5G40060, AT5G40080, AT5G40180, AT5G40190, AT5G40300, AT5G40382, AT5G40410, AT5G40450, AT5G40470, AT5G40590, AT5G40680, AT5G40690, AT5G40720, AT5G40810, AT5G40920, AT5G41050, AT5G41100, AT5G41120, AT5G41265, AT5G41290, AT5G41505, AT5G41530, AT5G41540,
AT5G41580, AT5G41730, AT5G41740, AT5G41761, AT5G41774, AT5G41780, AT5G41800, AT5G41950, AT5G42053, AT5G42150, AT5G42200, AT5G42210, AT5G42410, AT5G42430, AT5G42490, AT5G42560, AT5G42690, AT5G42720, AT5G42830, AT5G42850, AT5G42950, AT5G43120, AT5G43175, AT5G43390, AT5G43415,
AT5G43420, AT5G43450, AT5G43520, AT5G43710, AT5G43745, AT5G43770, AT5G43800, AT5G43920, AT5G44150, AT5G44270, AT5G44286, AT5G44290, AT5G44345, AT5G44380, AT5G44390, AT5G44540, AT5G44680, AT5G44690, AT5G44705, AT5G44760, AT5G44820, AT5G44940, AT5G44950, AT5G44990, AT5G45000,
AT5G45095, AT5G45120, AT5G45170, AT5G45230, AT5G45240, AT5G45280, AT5G45310, AT5G45320, AT5G45428, AT5G45430, AT5G45480, AT5G45510, AT5G45520, AT5G45540, AT5G45580, AT5G45660, AT5G45720, AT5G45790, AT5G45840, AT5G45850, AT5G45920, AT5G45973, AT5G45990, AT5G46040, AT5G46105,
AT5G46130, AT5G46160, AT5G46200, AT5G46260, AT5G46460, AT5G46490, AT5G46530, AT5G46560, AT5G46580, AT5G46600, AT5G46670, AT5G46870, AT5G46950, AT5G47070, AT5G47150, AT5G47340, AT5G47380, AT5G47800, AT5G47900, AT5G48020, AT5G48130, AT5G48360, AT5G48370, AT5G48412, AT5G48420,
AT5G48470, AT5G48500, AT5G48575, AT5G48650, AT5G48657, AT5G48660, AT5G48690, AT5G48710, AT5G48800, AT5G48900, AT5G48940, AT5G49060, AT5G49110, AT5G49120, AT5G49138, AT5G49301, AT5G49320, AT5G49334, AT5G49350, AT5G49525, AT5G49560, AT5G49610, AT5G49640, AT5G49665, AT5G49760,
AT5G49770, AT5G49780, AT5G49850, AT5G49920, AT5G50070, AT5G50150, AT5G50170, AT5G50220, AT5G50230, AT5G50290, AT5G50315, AT5G50330, AT5G50450, AT5G50995, AT5G51180, AT5G51195, AT5G51250, AT5G51260, AT5G51310, AT5G51320, AT5G51390, AT5G51410, AT5G51420, AT5G51540, AT5G51560,
AT5G51580, AT5G51670, AT5G51680, AT5G51812, AT5G51840, AT5G52050, AT5G52130, AT5G52270, AT5G52280, AT5G52410, AT5G52415, AT5G52420, AT5G52450, AT5G52480, AT5G52650, AT5G52882, AT5G52890, AT5G52901, AT5G53010, AT5G53030, AT5G53110, AT5G53380, AT5G53410, AT5G53420, AT5G53451,
AT5G53486, AT5G53570, AT5G53588, AT5G53590, AT5G53592, AT5G53680, AT5G53700, AT5G53710, AT5G54145, AT5G54210, AT5G54300, AT5G54375, AT5G54480, AT5G54540, AT5G54569, AT5G54780, AT5G54930, AT5G55040, AT5G55070, AT5G55132, AT5G55150, AT5G55270, AT5G55450, AT5G55460, AT5G55508,
AT5G55510, AT5G55650, AT5G55750, AT5G55780, AT5G55790, AT5G55860, AT5G55900, AT5G55980, AT5G56040, AT5G56050, AT5G56310, AT5G56350, AT5G56368, AT5G56390, AT5G56400, AT5G56452, AT5G56460, AT5G56520, AT5G56544, AT5G56570, AT5G56770, AT5G56790, AT5G56830, AT5G56850, AT5G56880,
AT5G56890, AT5G56960, AT5G56975, AT5G56990, AT5G57040, AT5G57060, AT5G57170, AT5G57210, AT5G57270, AT5G57310, AT5G57330, AT5G57340, AT5G57345, AT5G57500, AT5G57570, AT5G57670, AT5G57760, AT5G57770, AT5G57785, AT5G57790, AT5G57820, AT5G58120, AT5G58150, AT5G58280, AT5G58410,
AT5G58450, AT5G58680, AT5G58750, AT5G58784, AT5G58820, AT5G58830, AT5G58840, AT5G59050, AT5G59100, AT5G59110, AT5G59130, AT5G59190, AT5G59230, AT5G59240, AT5G59260, AT5G59385, AT5G59540, AT5G60030, AT5G60070, AT5G60080, AT5G60160, AT5G60190, AT5G60250, AT5G60260, AT5G60285,
AT5G60320, AT5G60390, AT5G60400, AT5G60520, AT5G60530, AT5G60570, AT5G60710, AT5G60720, AT5G61100, AT5G61140, AT5G61190, AT5G61240, AT5G61260, AT5G61350, AT5G61360, AT5G61370, AT5G61390, AT5G61560, AT5G61620, AT5G61750, AT5G61880, AT5G62065, AT5G62110, AT5G62260, AT5G62370,
AT5G62420, AT5G62560, AT5G62576, AT5G62623, AT5G62627, AT5G62720, AT5G62750, AT5G62820, AT5G62890, AT5G62960, AT5G62970, AT5G62998, AT5G63085, AT5G63410, AT5G63440, AT5G63520, AT5G63630, AT5G63690, AT5G63710, AT5G63940, AT5G64030, AT5G64150, AT5G64220, AT5G64430, AT5G64480,
AT5G64550, AT5G64552, AT5G64640, AT5G64690, AT5G64870, AT5G65120, AT5G65166, AT5G65220, AT5G65274, AT5G65290, AT5G65300, AT5G65320, AT5G65400, AT5G65500, AT5G65600, AT5G65910, AT5G65950, AT5G65980, AT5G66050, AT5G66250, AT5G66260, AT5G66310, AT5G66440, AT5G66607, AT5G66631,
AT5G66670, AT5G66710, AT5G66790, AT5G66816, AT5G66910, AT5G67040, AT5G67090, AT5G67510, AT5G67550, AT5G67640, ATAUX2-11, ATB2, ATBFRUCT1, ATCHR12, ATCHX1, ATCRT1, ATCS, ATCSA-1, ATCSLA15, ATE2F2, ATG18B, ATG2, ATGP4, ATI1, ATK4,
AtkdsA1, ATKDSA2, ATL1F, ATL4H, ATL63, ATLIG4, ATM, ATM1, ATMAP65-6, ATMPK13, ATMPK8, ATMS1, ATMYC1, AtNug2, ATPMEPCRC, ATPMEPCRD, AtPOT1b, ATPP2-B3, ATPQ, ATPUP20, ATR1, ATR2, ATRER1C1, ATS1, AtSPO22,
ATSRL1, ATTPPA, ATVPS33, ATWHY2, ATXR6, ATZW10, AUX1, AXS1, B160, BAK1, BAM1, BAM3, BAM4, BAM5, BAM6, BAN, BASL, BAT1, BAT5, BBC1, BBD1, BBX15, BBX30, BBX9, BCA3,
BCAT-1, BCAT7, BCS1, BEE1, BETA-OHASE 2, BFN1, BGAL10, BGAL11, BGAL14, BGAL15, BGAL2, BGAL4, BGLU1, BGLU16, BGLU3, BGLU43, BGLU44, BGLU46, BGLU47, BGLU7, bHLH071, BHLH100, BHLH101, bHLH38, BI1,
BIG, BIGYIN, BIK1, BIM1, BIM2, BIN4, BIO1, BIP3, BIR1, BLH11, BLH3, BLH4, BLH6, BLH7, BLT, BME3, BMY2, BMY3, BNQ2, BNS, BON1, BOR5, BPM4, BR6OX1, BR6OX2,
BRC1, BRD4, BRI1, BRL1, BRL2, BSK1, BSK11, BSK2, BSK3, BSK5, BST1, BSU1, BT1, BT2, BTI3, BTS, BUB3.1, BUD2, BXL3, bZIP2, bZIP23, BZIP28, bZIP3, BZIP34, bZIP4,
bZIP43, bZIP52, bZIP75, BZS1, c-NAD-MDH1, C4H, CA1, CAB1, CAC1, CAC2, CAD1, CAD5, CAD9, CAF2, CALS1, CAM2, CAM5, CAM6, CAN, CAND1, Cand7, CASP, CASP5, CAT1, CAT2,
CAT3, CAT4, CAT6, CAT7, CAT9, CAX1, CAX4, CAX5, CAX6, CB5-C, CB5LP, CBF2, CBL9, CCB1, CCD7, CCP2, CCP3, CCR1, CCR3, CCR4, CCT, CDC20.1, cdc2cAt, CDI, CDPK6,
CDPMEK, CEL3, CEP1, CER1, CER2, CER3, CER7, CERK1, CESA4, CESA6, CFM3A, CFM3B, CGL1, CHAL, ChiC, CHL, ChlAKR, CHLM, CHR18, CHR34, CHR38, CHR4, CHX10, CHX11, CHX12,
CHX16, CHX27, CHX3, CHX6A, CHX6B, cICDH, CID10, CID12, CID13, CID9, CINV1, CIP1, CIP111, CIPK12, CIPK16, CIPK17, CIPK21, CIPK23, CIPK25, CIPK3, CK1, CKA1, CKI1, ckl3, CKS1,
CKX1, CKX7, CLC-A, CLC2, CLE1, CLE13, CLE26, CLE40, CLE41, CLE7, CLPB2, CLPB3, CLPP4, CLPS5, CLUB, CM1, CML11, CML41, CMPG1, CNGC15, CNGC17, CNGC3, CNGC8, CNX1, COBL1,
COBL11, COBL7, COBL8, COI1, COL1, COR15A, COR413-PM1, CORI3, CP1, CP31B, CPD, CPK1, CPK14, CPK16, CPK19, CPK24, CPK25, CPK31, CPK33, CPK34, CPK4, CPK5, CPK9, CPL2, CPN60A,
Cpn60beta3, CPSF160, CPSF30, CPT, cPT4, cPT5, CPUORF7, CPZ, CR4, CRD1, CRF3, CRF4, CRF7, CRK12, CRK13, CRK25, CRK3, CRK32, CRK37, CRK39, CRK5, CRK7, CRL, CRR28, CRR4,
CRR42, CRTISO, CRY1, CRY3, CSA1, CSD3, CSDP1, CSK, CSLA02, CSLB01, CSLB02, CSLB04, CSLB06, CSLD1, CSLD4, CSLD6, CSLE1, CSLG1, CSN5A, CSN5B, CSR1, CSY1, CTC1, CTL2, CUL2,
CW9, cwINV4, cwINV6, CXE16, CXE20, CYC1BAT, CYCA2;3, CYCA2;4, CYCA3;3, CYCB1;4, CYCB2;1, CYCB2;4, CYCB3;1, CYCJ18, CYCP4;1, CYCP4;3, CYP38, CYP702A1, CYP702A8, CYP704A1, CYP705A1, CYP705A2, CYP705A22, CYP705A28, CYP705A3,
CYP705A4, CYP705A8, CYP705A9, CYP707A1, CYP707A3, CYP707A4, CYP708A1, CYP708A2, CYP709B1, CYP709B2, CYP710A1, CYP711A1, CYP712A2, CYP714A2, CYP716A1, CYP71A12, CYP71A15, CYP71A20, CYP71B10, CYP71B11, CYP71B21, CYP71B22, CYP71B26, CYP71B3, CYP71B32,
CYP71B33, CYP71B34, CYP71B35, CYP71B36, CYP71B37, CYP71B38, CYP71B5, CYP71B8, CYP71B9, CYP72A7, CYP76C5, CYP76C6, CYP76G1, CYP78A10, CYP78A5, CYP78A8, CYP79C1, CYP79F2, CYP81D3, CYP81D4, CYP81D8, CYP81F3, CYP82C2, CYP83A1, CYP84A4,
CYP86A1, CYP86C1, CYP86C2, CYP87A2, CYP89A9, CYP94B2, CYP94D1, CYP96A11, CYP96A12, CYP96A14P, CYP96A5, CYP97B3, CYS1, CYSA, CYSB, D2HGDH, DAA1, DAR3, DAR4, DAR6, DAW1, DAYSLEEPER, DAZ2, DCAF1, DCL3,
DD11, DD46, DDB1A, DDB2, DDI1, DEG15, DEG8, DEK1, DET2, DET3, DEX1, DFL1, DGAT3, DGD1, DGK4, DGL, DIM1A, DIN2, DIN4, DIN9, DL1C, DL1D, DLAH, DMP7, DMS11,
DND1, DOF4.4, DOF4.5, DOF4.7, DOF6, DOG1, DREB2B, DRG1, DRM1, DRM2, DRP4A, DRP4D, DSEL, DSPTP1, DTX1, DUF 10, DUF2, DWF4, DXPS1, DYT1, DYW1, E1 ALPHA, E13L3, EB1a, EC1.2,
EC1.3, EC1.4, EC1.5, ECT11, ECT6, EDA1, EDA16, EDA2, EDA36, EDA39, EDA5, EDL2, EDM2, EDS16, EDS5, EFE, EGL3, EGY1, EICBP.B, EIF2, EIF2 ALPHA, EIF2 GAMMA, EIF3A, EIF3E, EIF4E,
eIF6B, EIL2, EIN3, ELF5, ELF5A-3, EM1, EMB1030, EMB1080, emb1138, emb1187, emb1417, emb1688, EMB1793, EMB1895, emb1967, emb2076, EMB2107, emb2204, EMB2271, emb2386, emb2410, EMB269, EMB2719, EMB2744, EMB2752,
EMB2763, EMB2768, EMB2771, EMB2788, EMB2820, EMB3012, EMB3101, EMB3147, EMB93, EME1B, EML3, EMS1, ENDO3, ENDO5, ENH1, ENOC, ENODL12, ENODL18, ENODL21, ENODL6, ENODL9, ENP, EOL1, EP1, EPR1,
ERA1, ERD14, ERD2, ERD3, ERF1-2, ERF12, ERF7, ERF73, ERF8, ERF9, ERG28, ERO1, ESC, ESE3, ESL1, ESP, ETP2, EULS3, EXL2, EXL6, EXL7, EXLA1, EXLA2, EXLA3, EXO70A2,
EXO70B2, EXO70E1, EXO70H3, EXO70H5, EXO70H8, EXPA1, EXPA10, EXPA12, EXPA14, EXPA17, EXPA19, EXPA2, EXPA4, EXPA6, EXPA9, EXPB4, EXT12, EXT13, EXT3, FAAH, FAB1, FAB1A, FAB1B, FAB1C, FAD2,
FAD3, FAD6, FAD7, FAF1, FAF2, FAF3, FAR1, FAR6, FAR8, FAS4, FASS, FBA2, FBH4, FBL17, FBS1, FBS3, FEI1, Fes1A, Fes1B, FEZ, FH3, FH4, FH6, FHY3, FIP2,
FKBP13, FKD1, FLA12, FLA17, FLA7, FLA9, FLN2, FLS1, FLS2, FLU, FMA, FMN/FHY, FMO GS-OX1, FRA8, FRB1, FRD3, FRL1, FRO1, FRO5, FRS3, FT, FTIP1, ftsh10, FTSH12, FTSH6,
FUC1, FUM2, FUT11, FUT2, FUT8, FYPP1, FZL, FZR2, G2484-1, G3Pp2, G3Pp3, G6PD3, GA1, GA2, GALS2, GAMMA CA1, GAMMA-TIP, GAPA, GAPB, GASA6, GATA11, GATA17, GATA27, GATB, GATL10,
GAUT12, GAUT15, GAUT2, GAUT6, GAUT7, GBF4, GC1, GCT, GDAP1, GDC1, GDI, GDI2, GER1, GEX1, GEX3, GH3.17, GH3.3, GH3.9, GH9A1, GH9A3, GH9B1, GH9B11, GH9B13, GH9B14, GH9B15,
GH9B5, GH9C2, GIK, GIP2, GL22, GlcNAc1pUT1, GLDP1, GLIP6, GLL22, GLN1.3, GLN1;4, GLP10, GLP9, GLR2.3, GLR2.8, GLR2.9, GLU2, GLYI8, GNA1, GNL2, GOX1, GOX3, GPAT1, GPAT4, GPAT8,
GPDHp, GPT2, GPX2, GRF7, GRH1, GRL, GRP3S, GrxC5, GRXS13, GSH2, GSL04, GSL05, GSL11, GSL12, GSO1, GSO2, GSR2, GSTF4, GSTU14, GSTU18, GSTU20, GSTU22, GSTU25, GT13, GT2,
GT72B1, GulLO2, GulLO6, GulLO7, GUN5, GUS2, GUS3, GXM2, GXMT1, GYRB2, HA2, HA3, HA6, HAC1, HAC12, HAC5, HAG1, HAK5, HAM2, HAM3, HAT1, HB-1, HB-7, HB1, HB22,
HB23, HB25, HB27, HB28, HB52, HB53, HBT, HCA2, HCC2, HCD1, HCEF1, HCF106, HCF136, HCF173, HCHIB, HCS2, HDA14, HDA18, HDA7, HDA9, HDG1, HDG4, HDG7, HEMA3, HEME2,
hemf2, HEXO2, HHP1, HIK, HINT 2, HIPP20, HIPP27, HIR1, HIR2, HIT1, HK3, HKT1, HLL, HMA2, HMA3, HMA4, HMG1, HMGS, HOG1, Hop3, HOS3-1, HPT1, HR3, Hrd1A, HRS1,
HSBP, HSD2, HSD5, HSF4, HSFA2, HSFA6A, HSFA9, HSFB4, HSL1, HSP1, HSP17.6II, HSP60-2, HSP60-3A, HSP90.1, HSP93-III, HT1, HTA13, HTA4, HTA7, HTB9, HTH, HUB1, HVA22A, HVA22B, HVA22E,
HVA22G, HVT1, HYH, IAA1, IAA10, IAA20, IAA30, IAA31, IAA32, IAA33, IAA8, IAMT1, IBR1, ICK3, ICR1, IDD12, IDD16, IDD5, IGMT5, IKU2, ILL5, ILL6, ILR2, IMD3, IMPA-1,
IMPA-2, IMPA-5, IMPA-7, IMPA-8, INO80, INP1, IOS1, IP5PI, iPGAM1, IPT1, IPT5, IPT7, IPT8, iqd15, IQD19, IQD22, IQD26, IQD27, IQD7, IRX15-L, ISA3, ISI1, ISPF, IWS1, IYO,
J8, JAC1, JAL23, JAL34, JAR1, JAZ11, JR1, KAO2, KAS III, KAT3, KCS10, KCS16, KCS19, KCS8, KDTA, KEU, KICP-02, KINESIN-13A, KLCR2, KMS1, KMS2, KNAT1, KNAT2, KNAT4, KNAT6,
KOB1, KOR2, KP1, KPL, KRP2, KRP6, KT2/3, KT5, KU70, LAC10, LAC11, LAC12, LAC17, LAF1, LAP3, LARP1a, LARP6a, LAS1, LAZ1, LAZ5, LBA1, LBD10, LBD11, LBD13, LBD14,
LBD20, LBD25, LBD7, LCBK1, LCD, LCR, LCR11, LCR15, LCR3, LCR4, LCR44, LCR47, LCR48, LCR49, LCR52, LCR56, LCR57, LCR67, LCV3, LDA, LDL2, LDL3, LEA4-5, LEW1, LFR,
LGO, LGT5, LGT8, LGT9, LHCA4, LHCB4.3, LHT1, LHY, LIG1, LigB, LINC3, LIP1, LLG1, LOG4, LOG5, LOG8, LOH1, LON1, LON2, LOV1, LOX1, LOX4, LOX5, LPA1, LPD1,
LPP3, LPP4, LPPepsilon2, LpxB, LQY1, LRB3, LRR XI-23, LSH4, LSU3, LTPG1, LTPG2, LUG, LUP1, LURP1, LUT1, LUT2, LYK3, LZF1, MAB1, MAF4, MAF5, MAK10, MAKR4, MAN6, MAN7,
MAP18, MAP1D, MAP65-1, MAP65-8, MAPKKK15, MAPKKK16, MAPKKK18, MAPKKK20, MAPKKK9, MAT3, MBD1, MBD3, MBD7, MBF1C, MBP2, MBR2, MC3, MC5, MCA2, MCD1, MDAR1, MED19A, MEE13, MEE14, MEE18,
MEE20, MEE21, MEE23, MEE27, MEE55, MEE60, MEE66, MEE8, MEF18, MEKK3, MEMB12, MES10, MES11, MES8, MGDC, MGP4, MGT5, MIM, MIOX5, MIPS1, MIPS2, MIR156e, MIR156h, MIR159b, MIR160c,
MIR162b, MIR164c, MIR166a, MIR167a, MIR167c, MIR167d, MIR169b, MIR169h, MIR169k, MIR171a, MIR173, MIR395f, MIR413, MIR416, MIR447b, MIR781a, MIR823, MIR827, MIR835, MIR847, MIR848, MIR850, MIR860, MIR863, MIR866,
MKK10, MKK3, MKK9, MKS1, MLO10, MLO13, MLO3, MLO6, MLP329, MLP43, MNS2, MO1, MOR1, MOT1, MP, MPK9, MPL1, MRH1, MRN1, MS2, MSH5, MSI3, MSL4, MSL5, MSL9,
MSRB8, MSS1, MT2A, MT2B, MTHFR1, MTO2, MTPB1, MUG3, MUM4, MUR1, MYA1, MYA2, MYB101, MYB107, MYB120, MYB15, MYB16, MYB17, MYB19, MYB20, MYB28, MYB305, MYB36, MYB39, MYB3R-4,
MYB49, MYB5, MYB59, MYB60, MYB63, MYB67, MYB68, MYB7, MYB73, MYB74, MYB78, MYB79, MYB83, MYB95, MYB98, MYR1, MYR2, NAC007, NAC010, NAC012, NAC014, NAC015, NAC038, NAC042, NAC045,
NAC047, NAC050, NAC052, NAC058, NAC064, NAC069, NAC073, NAC074, NAC076, NAC077, NAC083, NAC085, NAC086, NAC090, NAC093, NAC094, NAC095, NAC097, NAC100, NAC13, NAC3, NAC6, NACA5, NADP-ME1, NADP-ME3,
NAK, NAP1;3, NAP1;4, NARA5, NAS4, NAT7, NBP35, NBR1, NBS1, NCED3, NCED5, NCED9, NCS1, NDA2, NdhO, NDPK1, NDR1, NDT1, NEK3, NEK5, NET1B, NET2B, NET2C, NF-YA4, NF-YA9,
NF-YB4, NF-YB8, NFXL1, NGA3, NHL1, NHL2, NHL8, NHX1, NHX4, NHX5, NIC3, NIH, NLA, NMT2, NOA1, NodGS, NOI, NOV, NP1, NPC3, NPGR1, NPGR2, NPH3, NPH4, NPQ4,
NPR1, NPR4, NPY3, NPY5, NQR, NRAMP6, NRPA2, NRPB4, NRPB5, NRPC2, NRT2.3, NRT2.6, NSH3, NSH4, NSH5, NTM1, NTMC2T6.2, NTRB, NTRC, NTT, NUA, NUC, NUDT11, NUDT22, NUDT8,
NUDX13, NYC1, OBP2, OBP3, OBP4, OCT5, OEP16-1, OEP16-3, OFP2, OFP4, OFP7, OHP2, OLEO3, OMR1, OPT5, OPT7, OPT8, OPT9, ORC3, ORC5, ORP1D, ORP2B, OTP82, OXP1, OXS2,
OZS1, p24delta5, PA2, PAA2, PAB1, PAB2, PAB3, PAC1, PAD2, PAD3, PAH2, PAL1, PAL3, PAL4, PANC, PAO3, PAP1, PAP10, PAP13, PAP14, PAP18, PAP2, PAP25, PAP28, PAP6,
PAP7, PAR1, PBS1, PBS3, PCFS4, PCK2, PCNA1, PCR11, PCR2, PCS1, PD1, PDCB3, PDE247, PDE318, PDE320, PDF1.4, PDF1A, PDF1B, PDF2, PDIL5-1, PDK1, PDLP2, PDLP7, PE11, PECT1,
PEN1, PEN2, PERK11, PERK14, PERK7, PES1, PES2, PEX11C, PEX12, PEX5, PFK1, PGK1, PGM3, PGN, PGP1, PGP10, PGSIP1, PGSIP3, PGSIP4, PHB, PHB1, PHB4, PHIP1, PHO1, PHO1;H1,
PHO2, PHOS32, PHOS34, PHOT1, Phox1, Phox2, Phox3, PHR2, PHS1, PHT1;2, PHT1;6, PHT4;2, PHV, PHYA, PHYD, PHYE, PI-4KBETA1, PIA1, PIF3, PIFI, PIN3, PIN8, PIP5K2, PIPK11, PIR121,
PIRL1, PIRL2, PIRL9, PIS1, PIT1, PKDM7D, PKR2, PKS2, PLA2-ALPHA, PLA2-GAMMA, PLC8, PLDALPHA3, PLDDELTA, PLDEPSILON, PLDP1, PLL3, PLL4, PLP1, PLP4, Plsp2A, PLT2, PMD1, PME1, PME2, PME5,
PMEPCRF, PMI2, PMT1, PMT2, PMT6, PMZ, PnsB1, PnsL1, Pnsl5, POK2, PORB, PP2-A8, PP2-B1, PP2-B11, PP2-B15, PP2-B2, PP2A, PP2A-1, PP2AA3, PP2C5, PPa3, PPa5, PPC3, PPC4, PPCK1,
PPDK, PPR2, PPR596, PPT1, PR5, PRA1.B2, PRA1.B3, PRA1.B6, PRA1.F1, PRA1.G2, PRA7, PRD1, PRE5, PRK3, PRK6, PRMT6, PRN, PRP1, PRR9, PRS2, PRXIIF, PSAG, PSBO2, PSBTN, PSD2,
PSD3, PSKR1, PSKR2, PSL4, PSY, PTAC15, PTAC16, PTAC17, PTAC4, PTAC5, PTB1, PTEN1, PTL, PTM, PTR1, PTR3, PTR4, PTR5, PTR6, PUB19, PUB24, PUB26, PUB54, PUB9, PUM10,
PUM11, PUM13, PUM14, PUM15, PUM16, PUM7, PUM8, PUP1, PUP16, PUP19, PUP2, PUP6, PUP9, PUR4, PUX5, PXY, PYR6, PYRD, QRT1, QRT2, QUL1, QWRF2, QWRF4, RA-5, RAB8C,
RABA1d, RABA5a, RABA5E, RABG1, RABG3A, RABG3c, RABH1a, RABH1c, RAC10, RAC2, RAC6, RAD23A, RAD23C, RAD51, RAD51B, RALF23, RALFL27, RALFL28, RALFL31, RanBPM, RANGAP2, RAP2.4, RAP2.6, RARE1, RAT5,
RBCS1A, RBE, RBK1, RBL, RBL1, RBL4, RBL5, RBOH F, RBOHA, RBOHB, RBOHD, RBP45A, RBP47C, RCAR3, RCI2B, RCK, RD22, RDR1, RECA1, RECQ4A, RECQ4B, REM22, REN1, REV1, REV3,
RFC1, RFC3, RFR1, RGD3, RGE1, RGF5, RGF6, RGLG1, RGLG2, RGP2, RHA1, RHD1, RHD4, RHD6, RHL1, RHON1, RHS12, RIC10, RIC2, RIC3, RIN4, RIP2, RIP5, RIPK, RK3,
RKD1, RKD4, RKL1, RL2, RLK1, RLK902, RLM1, RLP11, RLP12, RLP13, RLP15, RLP20, RLP21, RLP43, RLP5, RLP52, RLP55, RLP7, RLP9, RLT2, RMF, RNEE/G, RNR2A, ROC4, ROC5,
ROF1, ROP1, ROPGAP3, ROPGEF11, ROPGEF2, ROPGEF5, ROPGEF8, ROS3, RPA, RPA70B, RPA70C, RPL15, RPL24A, RPL34, RPM1, RPN13, RPP13, rps15ae, RPSAb, RR13, RR14, RR16, RR17, RR20, RRA2,
RSH1, RSH3, RSH4, RSL2, RSL4, RST1, RSZ22, RTE1, RTFL11, RTFL15, RTFL16, RTFL18, RTFL4, RTFL8, RTFL9, RTL1, RTL2, RTL3, RTM2, RTM3, RTNLB3, RUB3, RUS1, RUS4, RUS5,
RUS6, RUXF, RWP1, RXF12, RXF26, RXW8, SAB, SAD2, SADHU3-2, SADHU7-1, SAE2, SAG101, SAHH2, SAM-2, SAMC1, SAP18, SARD1, SAUL1, SAUR20, SAUR75, SAUR9, SAY1, SBE2.2, SBH2, SBP3,
SBPASE, SBT1.3, SBT4.12, SC3, SCL14, SCL28, SCL30A, SCO1, scpl1, scpl10, scpl20, scpl22, scpl23, scpl30, SCPL32, scpl33, scpl35, scpl36, SCPL43, scpl46, SCPL7, SCRL13, SCRL17, SCRL23, SCY1,
SD2-5, SDE3, SDG11, SDG21, SDG35, SDG38, SDG4, SDH4, SDP6, SDR3, SEC10, SEC15A, SEC1A, SEC1B, SEC22, SEC6, SECE1, SEF, SEOR1, SEP1, SETH6, SEU, SFR2, SFR6, SGB1,
SGP1, SGP2, SGR9, SHB, SHM6, SHOC1, SHP1, SHS1, SHT, SIG4, SIGE, SIK1, SIM, SIP1, SIP2, SIS, SK 11, SK15, SK21, SK5, sks10, sks11, sks12, sks14, sks15,
sks16, sks4, sks5, SLAH1, SLAH2, SLD5, SLP3, SLY2, SMAP2, SMB, SMC3, SMC6A, SMG7, SMP1, SMT2, SNAP33, SNC1, SNL1, SNL3, SNL5, SNL6, SNOR95, SNRK2-8, SNRK2.3, SNZ,
SOBIR1, SOL1, SOS1, SOS2, SOUL-1, SP1L3, SPA2, SPDS2, SPHK2, SPIK, SPL1, SPL10, SPL12, SPL14, SPL15, SPL2, SPL4, SPL5, SPL7, SPL9, SPP, SPP1, SPP2, SPS1F, SPS2F,
SPS3F, SQD1, SQE3, SQP2, SQS2, SR, SR1, SR34b, SRC2, SRF1, SRF5, SRF8, SRG1, SRO1, SRO2, SRO3, SRO4, SRP2, SRS6, SS4, SSE1, SSI2, SSP, STE1, STL2P,
STM, STO, STP11, STP12, STP14, STP2, STP4, STP6, STT3A, STT3B, STY17, STZ, SUE4, SULTR1;2, SULTR1;3, SULTR2;1, SULTR3;5, SUMO5, SUP, SUS3, SUS4, SUVH7, SUVH9, SVL2, SVL3,
SVR7, SWC2, SWEET7, SWEET8, SWEET9, SYN2, SYP112, SYP124, SYP125, SYP131, SYP132, SYP31, SYP72, SYTB, SYTD, TADA, TAF11b, TAF15b, TAFII21, TAFII59, TAG1, TAP38, TAS3, TAT7, TBL10,
TBL12, TBL19, TBL22, TBL26, TBL27, TBL28, TBL31, TBL33, TBL4, TBL41, TBL43, TBL5, TCP12, TCP20, TCP5, TCP8, TDP1, TDX, TED3, TEJ, TEL1, TES, TET5, TGA1, TGA6,
TGA7, TH1, TH8, THA1, THH1, THI2.1, THI2.2, THO1, THO2, Tic20-I, TIFY7, TIL2, TIM44-2, TIN1, TIP1;3, TIP2, TLP1, TMK1, TMO6, TMT2, TMT3, TOC75-I, TOPP6, TOR, TPL,
TPPB, TPPC, TPPD, TPPF, TPPH, TPR10, TPR12, TPR15, TPR7, TPS02, TPS1, TPS11, TPS12, TPS21, TPS3, TPX2, TRFL3, TRH1, TRM14, TRM15, TRM23, TRM26, TRM30, TRM9, TRN1,
TRN2, TROL, TRX2, TRX3, TRXF2, TRZ1, TRZ3, TRZ4, TSK, TT1, TT10, TT16, TT4, TTA1, TTG2, TTL1, TTL2, TTN1, TTN7, TTN8, TUB2, TUB3, TUB4, TXND9, TZP,
U6-29, U6acat, UAP56a, UBC10, UBC20, UBC23, UBC30, UBC33, UBC9, UBP11, UBP13, UBP14, UBP22, UBP23, UBP27, UBQ5, UBQ7, UBQ9, UCC2, UCC3, UCH1, UCH3, UCNL, UCP2, UDG4,
UGD1, UGE3, UGE5, UGP1, UGP2, UGT71B5, UGT71C4, UGT71D1, UGT73B2, UGT73C2, UGT73C7, UGT74D1, UGT74F1, UGT76B1, UGT76D1, UGT78D3, UGT84A1, UGT84A3, UGT84A4, UMAMIT10, UMAMIT13, UMAMIT15, UMAMIT20, UMAMIT30, UMAMIT34,
UMAMIT36, UMAMIT8, UNE1, UNE14, UNE17, UNE2, UNE5, UPL4, URH1, USPL1, UTR5, UVH1, UVH3, UVH6, UXS4, UXS6, VAB1, VAB2, VAMP712, VAR1, VCS, VDAC1, VDD, VEP1, VHA-A1,
VIT1, VLN1, VLN3, VND1, VPS2.3, VPS24.2, VPS45, VPS54, VPS9A, VSP1, VSR1, VSR2, VSR5, VSR7, VTC5, VTE5, WAG2, WAKL1, WAKL5, WAT1, WAVE2, WAVH1, WCRKC1, WIH3, WIT1,
WLIM2a, WNK2, WNK3, WOX11, WOX2, WOX4, WPP2, WPP3, WRKY10, WRKY21, WRKY22, WRKY38, WRKY4, WRKY46, WRKY48, WRKY50, WRKY58, WRKY6, WRKY61, WRKY65, WRKY67, WRKY8, WRKY9, WRR4, WTF9,
WVD2, XBAT35, XDH1, XGD1, XI-I, XID, XIE, XIG, XIH, XIK, XIP1, XK-1, XLG1, XRN4, XSP1, XTH10, XTH14, XTH16, XTH17, XTH18, XTH20, XTH31, XTH32, XYL1, XYL4,
YSL1, YUC3, YUC8, ZAC, ZAR1, ZAT7, ZCF37, ZDS, ZF14, ZFP2, ZFWD1, ZIP10, ZIP9

Transcription factor: NAC005 (AT1G02250)
